GO term: metallodipeptidase activity
Species: Dictyostelium discoideum
Database: Gene Ontology annotations
Description: Catalysis of the hydrolysis of a dipeptide by a mechanism in which water acts as a nucleophile, one or two metal ions hold the water molecule in place, and charged amino acid side chains are ligands for the metal ions.
Identifier: GO:0070573
Synonyms: metallo-exo-dipeptidase activity; metalloexodipeptidase activity
Parent terms: is a metalloexopeptidase activity; is a dipeptidase activity
Aspect: molecular function
Evidence codes: IBA biological aspect of ancestor; IEA electronic annotation

Genes annotated directly (1):
- DDB_G0285823 (peptidase M28 domain-containing protein): enables, IEA; IBA
